Rhamnose iModulon
Escherichia coli K-12 MG1655, iModulonDB, dataset precise1k

Regulator: Crp and RhaS
Function: Rhamnose transport and catabolism
Category: Uncharacterized
Overlap with the known regulon: precision 75%, recall 100%
Method: independent component analysis of an RNA expression compendium
Expression variance explained: 0.50%

Member genes:
- rhaM (b3901): L-rhamnose mutarotase [Carbohydrate transport and metabolism]
- rhaD (b3902): rhamnulose-1-phosphate aldolase [Carbohydrate transport and metabolism]
- rhaA (b3903): L-rhamnose isomerase [Carbohydrate transport and metabolism]
- rhaB (b3904): rhamnulokinase [Nucleotide transport and metabolism]
- rhaS (b3905): DNA-binding transcriptional activator RhaS [Transcription]
- rhaR (b3906): DNA-binding transcriptional activator RhaR [Transcription]
- rhaT (b3907): rhamnose/lyxose:H(+) symporter [Amino acid transport and metabolism]
- sgrT (b4662): putative inhibitor of the PtsG glucose transporter [Energy production and conversion]
